Cell type: Epithelial cell, Pancreatic duct
Species: Mus musculus
Database: CellMarker 2.0
Cell Ontology: CL:0000066
Papers: Single-cell transcriptome analysis defines heterogeneity of the murine pancreatic ductal tree. eLife 2021 (PMID 34009124)
Tissue: Pancreatic duct
Condition: normal

Marker genes (1):
- Epcam (epithelial cell adhesion molecule): experiment (PMID 34009124)
